Organism: Homo sapiens
Source: DISEASES (Jensen lab), knowledge channel; confidence from 1 to 5

Genes annotated directly: confidence 5, MedlinePlus (68):
ADNP, AFF2, AHDC1, ANK2, ARID1A, ARID1B, ARID2, ARX, ASH1L, ASXL3, CACNA1H, CHD2, CHD8, CNTN4, CNTNAP2, CTNND2, DNMT3A, DPF2, DSCAM, DYRK1A, EIF4E, FOXP2, GABRB3, GRIN2B, HIVEP2,
KATNAL2, KCNQ3, KCNQ5, KDM5A, KDM5B, MECP2, MYT1L, NLGN1, NLGN3, NRXN1, PACS1, PGAP2, PHF8, PIGO, PIGV, POGZ, PPP2R5D, PQBP1, PRPS1, PTCHD1, PTEN, RELN, RPL10, SCN2A, SETBP1,
SHANK2, SHANK3, SLC9A6, SLITRK1, SMARCA4, SMARCB1, SMARCC2, SMARCE1, SMS, SOX11, SOX4, SYN1, SYN2, SYNGAP1, TBR1, TMLHE, UBE3A, UBE3B

Further genes annotated to more specific terms (122):
- MLXIPL (MLX interacting protein like)
- PDHA1 (pyruvate dehydrogenase E1 subunit alpha 1)
- SMC1A (structural maintenance of chromosomes 1A)
- ABCA3 (ATP binding cassette subfamily A member 3)
- SLC6A8 (solute carrier family 6 member 8)
- BUB1B (BUB1 mitotic checkpoint serine/threonine kinase B)
- PDHX (pyruvate dehydrogenase complex component X)
- KAT6B (lysine acetyltransferase 6B)
- BCL7B (BAF chromatin remodeling complex subunit BCL7B)
- GTF2IRD1 (GTF2I repeat domain containing 1)
- CREBBP (CREB binding lysine acetyltransferase)
- NIPBL (NIPBL cohesin loading factor)
- TBC1D24 (TBC1 domain family member 24)
- BAZ1B (bromodomain adjacent to zinc finger domain 1B)
- FLNA (filamin A)
- SPG11 (SPG11 vesicle trafficking associated, spatacsin)
- GATM (glycine amidinotransferase)
- CLIP2 (CAP-Gly domain containing linker protein 2)
- CACNA1C (calcium voltage-gated channel subunit alpha1 C)
- ANKRD11 (ankyrin repeat domain 11)
- CDKL5 (cyclin dependent kinase like 5)
- IDS (iduronate 2-sulfatase)
- DNAJC30 (DnaJ heat shock protein family (Hsp40) member C30)
- SIL1 (SIL1 nucleotide exchange factor)
- OCA2 (OCA2 melanosomal transmembrane protein)
- GTF2IRD2 (GTF2I repeat domain containing 2)
- NCF1 (neutrophil cytosolic factor 1)
- SMARCA2 (SWI/SNF related BAF chromatin remodeling complex subunit ATPase 2)
- PAX6 (paired box 6)
- DCAF17 (DDB1 and CUL4 associated factor 17)
- RAD21 (RAD21 cohesin complex component)
- hsa-miR-590-5p
- ELN (elastin)
- WT1 (WT1 transcription factor)
- STX1A (syntaxin 1A)
- RAB18 (RAB18, member RAS oncogene family)
- EFTUD2 (elongation factor Tu GTP binding domain containing 2)
- TUBA1A (tubulin alpha 1a)
- TIMM8A (translocase of inner mitochondrial membrane 8A)
- ATRX (ATRX chromatin remodeler)
- EIF4H (eukaryotic translation initiation factor 4H)
- RFC2 (replication factor C subunit 2)
- ZEB2 (zinc finger E-box binding homeobox 2)
- GPC3 (glypican 3)
- TBL2 (transducin beta like 2)
- STIM1 (stromal interaction molecule 1)
- ATP7A (ATPase copper transporting alpha)
- CEP57 (centrosomal protein 57)
- RAB3GAP2 (RAB3 GTPase activating non-catalytic protein subunit 2)
- METTL27 (methyltransferase like 27)
- XRCC1 (X-ray repair cross complementing 1)
- NSUN5 (NOP2/Sun RNA methyltransferase 5)
- SETX (senataxin)
- SLC16A2 (solute carrier family 16 member 2)
- RPS6KA3 (ribosomal protein S6 kinase A3)
- TRIP13 (thyroid hormone receptor interactor 13)
- CASK (calcium/calmodulin dependent serine protein kinase)
- BRD4 (bromodomain containing 4)
- PDP1 (pyruvate dehydrogenase phosphatase catalytic subunit 1)
- TCF4 (transcription factor 4)
- BDNF (brain derived neurotrophic factor)
- POLG (DNA polymerase gamma, catalytic subunit)
- ABCD1 (ATP binding cassette subfamily D member 1)
- ORAI1 (ORAI calcium release-activated calcium modulator 1)
- GPC4 (glypican 4)
- SACS (sacsin molecular chaperone)
- ACTG1 (actin gamma 1)
- L1CAM (L1 cell adhesion molecule)
- LAT2 (linker for activation of T cells family member 2)
- APTX (aprataxin)
- EP300 (EP300 lysine acetyltransferase)
- FMR1 (fragile X messenger ribonucleoprotein 1)
- TBC1D20 (TBC1 domain family member 20)
- PIK3R5 (phosphoinositide-3-kinase regulatory subunit 5)
- FKBP6 (FKBP prolyl isomerase family member 6 (inactive))
- AANAT (aralkylamine N-acetyltransferase)
- RAB3GAP1 (RAB3 GTPase activating protein catalytic subunit 1)
- CLDN3 (claudin 3)
- MAOA (monoamine oxidase A)
- AARS1 (alanyl-tRNA synthetase 1)
- C1QB (complement C1q B chain)
- VPS37D (VPS37D subunit of ESCRT-I)
- C1QA (complement C1q A chain)
- PDHB (pyruvate dehydrogenase E1 subunit beta)
- KCNK9 (potassium two pore domain channel subfamily K member 9)
- CLDN4 (claudin 4)
- TWNK (twinkle mtDNA helicase)
- PIGA (phosphatidylinositol glycan anchor biosynthesis class A)
- ACTB (actin beta)
- ABHD11 (abhydrolase domain containing 11)
- SATB2 (SATB homeobox 2)
- CST3 (cystatin C)
- MED12 (mediator complex subunit 12)
- EHMT1 (euchromatic histone lysine methyltransferase 1)
- DLAT (dihydrolipoamide S-acetyltransferase)
- SMC3 (structural maintenance of chromosomes 3)
- C1QC (complement C1q C chain)
- VPS13B (vacuolar protein sorting 13 homolog B)
- AADAC (arylacetamide deacetylase)
- FZD9 (frizzled class receptor 9)
- MYCN (MYCN proto-oncogene, bHLH transcription factor)
- NAT2 (N-acetyltransferase 2)
- PNKP (polynucleotide kinase 3'-phosphatase)
- ITPR1 (inositol 1,4,5-trisphosphate receptor type 1)
- BUD23 (BUD23 rRNA methyltransferase and ribosome maturation factor)
- HPRT1 (hypoxanthine phosphoribosyltransferase 1)
- OFD1 (OFD1 centriole and centriolar satellite protein)
- FGD1 (FYVE, RhoGEF and PH domain containing 1)
- GTF2I (general transcription factor IIi)
- TRIM50 (tripartite motif containing 50)
- MIR17HG (miR-17-92a-1 cluster host gene)
- TMCO1 (transmembrane and coiled-coil domains 1)
- LAMP2 (lysosome associated membrane protein 2)
- APP (amyloid beta precursor protein)
- KANSL1 (KAT8 regulatory NSL complex subunit 1)
- TMEM270 (transmembrane protein 270)
- HDAC8 (histone deacetylase 8)
- UPF3B (UPF3B regulator of nonsense mediated mRNA decay)
- ACOX1 (acyl-CoA oxidase 1)
- GAMT (guanidinoacetate N-methyltransferase)
- APOE (apolipoprotein E)
- LIMK1 (LIM domain kinase 1)

Term: developmental disorder of mental health
A disease of mental health that occur during a child's developmental period between birth and age 18 resulting in retarding of the child's psychological or physical development.
Identifier: DOID:0060037
Parent terms: is a disease of mental health
Child terms with annotated genes: specific developmental disorder (156); pervasive developmental disorder (42)
